Organism: Homo sapiens
Source: Rat Genome Database disease ontology annotations
Evidence codes: IEP expression pattern

Genes annotated directly (5):
- BIRC5 (baculoviral IAP repeat containing 5): IEP PMID:18426652
- C3 (complement C3): disease progression, IEP PMID:9741227
- TERT (telomerase reverse transcriptase): IEP PMID:18426652
- CFB (complement factor B): disease progression, IEP PMID:9741227
- TET2 (tet methylcytosine dioxygenase 2): disease progression, IEP PMID:25200248

Disease: Refractory Anemia with Excess of Blasts
Chronic refractory anemia with granulocytopenia, and/or thrombocytopenia. Myeloblasts and progranulocytes constitute 5 to 40 percent of the nucleated marrow cells.
Identifier: DOID:9005969
Synonyms: RAEB; RAEM; Smoldering Leukemia; Smoldering Leukemias; Smouldering Leukemia
Parent terms: is a Refractory Anemia
